Organism: Homo sapiens
Source: Human Phenotype Ontology gene annotations

Genes with this phenotype in their diseases (60):
- SCN2A (sodium voltage-gated channel alpha subunit 2): Epilepsy of infancy with migrating focal seizures (ORPHA:293181, very frequent); Dravet syndrome (ORPHA:33069, frequent)
- SPTAN1 (spectrin alpha, non-erythrocytic 1): DEVELOPMENTAL DELAY WITH OR WITHOUT EPILEPSY (OMIM:620540, 2/9)
- CLTCL1 (clathrin heavy chain like 1): Congenital insensitivity to pain with severe intellectual disability (ORPHA:453510, occasional)
- DOLK (dolichol kinase): DK1-CDG (ORPHA:91131, occasional)
- CHD2 (chromodomain helicase DNA binding protein 2): developmental and epileptic encephalopathy 94 (OMIM:615369, 4/6)
- LRPPRC (leucine rich pentatricopeptide repeat containing): Congenital lactic acidosis, Saguenay-Lac-Saint-Jean type (ORPHA:70472, frequent)
- CARS2 (cysteinyl-tRNA synthetase 2, mitochondrial): combined oxidative phosphorylation defect type 27 (OMIM:616672)
- KCNQ2 (potassium voltage-gated channel subfamily Q member 2): Epilepsy of infancy with migrating focal seizures (ORPHA:293181, very frequent)
- GABBR2 (gamma-aminobutyric acid type B receptor subunit 2): developmental and epileptic encephalopathy, 59 (OMIM:617904, 1/2)
- DOCK7 (dedicator of cytokinesis 7): Early-onset epileptic encephalopathy-cortical blindness-intellectual disability-facial dysmorphism syndrome (ORPHA:411986, frequent)
- SLC25A10 (solute carrier family 25 member 10): mitochondrial DNA depletion syndrome 19 (OMIM:618972, 1/1)
- PIGP (phosphatidylinositol glycan anchor biosynthesis class P): developmental and epileptic encephalopathy, 55 (OMIM:617599)
- MED13L (mediator complex subunit 13L): Developmental delay-facial dysmorphism syndrome due to MED13L deficiency (ORPHA:369891, occasional)
- SLC12A5 (solute carrier family 12 member 5): Epilepsy of infancy with migrating focal seizures (ORPHA:293181, very frequent)
- SCN3A (sodium voltage-gated channel alpha subunit 3): Familial focal epilepsy with variable foci (ORPHA:98820, occasional)
- SUOX (sulfite oxidase): isolated sulfite oxidase deficiency (OMIM:272300, 1/1)
- ACTL6B (actin like 6B): developmental and epileptic encephalopathy, 76 (OMIM:618468, 7/9)
- ALG1 (ALG1 chitobiosyldiphosphodolichol beta-mannosyltransferase): ALG1-congenital disorder of glycosylation (OMIM:608540, 1/1)
- ST3GAL5 (ST3 beta-galactoside alpha-2,3-sialyltransferase 5): GM3 synthase deficiency (OMIM:609056, 8/8)
- ASPA (aspartoacylase): Canavan disease (OMIM:271900, 2/5)
- CACNA1G (calcium voltage-gated channel subunit alpha1 G): spinocerebellar ataxia 42, early-onset, severe, with neurodevelopmental deficits (OMIM:618087, 1/4)
- SCN9A (sodium voltage-gated channel alpha subunit 9): Dravet syndrome (ORPHA:33069, frequent)
- DEPDC5 (DEP domain containing 5, GATOR1 subcomplex subunit): Familial focal epilepsy with variable foci (ORPHA:98820, occasional)
- GNAO1 (G protein subunit alpha o1): neurodevelopmental disorder with involuntary movements (OMIM:617493, 2/4)
- PLPBP (pyridoxal phosphate binding protein): Pyridoxine-dependent-developmental and epileptic encephalopathy (ORPHA:3006, occasional)
- MYD88 (MYD88 innate immune signal transduction adaptor): Waldenström macroglobulinemia (ORPHA:33226, occasional)
- DPYD (dihydropyrimidine dehydrogenase): Dihydropyrimidine dehydrogenase deficiency (ORPHA:1675, frequent)
- ALDH7A1 (aldehyde dehydrogenase 7 family member A1): Pyridoxine-dependent-developmental and epileptic encephalopathy (ORPHA:3006, occasional)
- SCN1B (sodium voltage-gated channel beta subunit 1): Dravet syndrome (ORPHA:33069, frequent)
- GABRA1 (gamma-aminobutyric acid type A receptor subunit alpha1): Dravet syndrome (ORPHA:33069, frequent)
- SCN1A (sodium voltage-gated channel alpha subunit 1): developmental and epileptic encephalopathy 6B (OMIM:619317, 9/9); Epilepsy of infancy with migrating focal seizures (ORPHA:293181, very frequent); Dravet syndrome (ORPHA:33069, frequent)
- PCDH19 (protocadherin 19): Dravet syndrome (ORPHA:33069, frequent)
- TBCK (TBC1 domain containing kinase): hypotonia, infantile, with psychomotor retardation and characteristic facies 3 (OMIM:616900, 6/11)
- PIGA (phosphatidylinositol glycan anchor biosynthesis class A): Epilepsy of infancy with migrating focal seizures (ORPHA:293181, very frequent)
- CDKL5 (cyclin dependent kinase like 5): CDKL5-deficiency disorder (ORPHA:505652, frequent)
- SCN8A (sodium voltage-gated channel alpha subunit 8): developmental and epileptic encephalopathy, 13 (OMIM:614558, 1/1)
- SLC25A22 (solute carrier family 25 member 22): Epilepsy of infancy with migrating focal seizures (ORPHA:293181, very frequent)
- TCP1 (t-complex 1): intellectual developmental disorder with polymicrogyria and seizures (OMIM:621021, 1/1)
- TBC1D24 (TBC1 domain family member 24): Epilepsy of infancy with migrating focal seizures (ORPHA:293181, very frequent)
- MDGA2 (MAM domain containing glycosylphosphatidylinositol anchor 2): developmental and epileptic encephalopathy 122 (OMIM:621608, 3/7)
- UNC13A (unc-13 homolog A): neurodevelopmental disorder with hypotonia, epilepsy, and absent speech (OMIM:621455, 1/1)
- NPRL3 (NPR3 like, GATOR1 complex subunit): Familial focal epilepsy with variable foci (ORPHA:98820, occasional)
- KCNMA1 (potassium calcium-activated channel subfamily M alpha 1): Idiopathic Generalized Epilepsy 16 (OMIM:618596, 1/2)
- LGI1 (leucine rich glioma inactivated 1): developmental and epileptic encephalopathy 121 (OMIM:621475, 3/5)
- GABRG2 (gamma-aminobutyric acid type A receptor subunit gamma2): Dravet syndrome (ORPHA:33069, frequent)
- PIGT (phosphatidylinositol glycan anchor biosynthesis class T): multiple congenital anomalies-hypotonia-seizures syndrome 3 (OMIM:615398, 3/4); Intellectual disability-seizures-hypophosphatasia-ophthalmic-skeletal anomalies syndrome (ORPHA:369837, occasional)
- SATB1 (SATB homeobox 1): KOHLSCHUTTER-TONZ SYNDROME-LIKE (OMIM:619229, 4/25)
- ADK (adenosine kinase): adenosine kinase deficiency (OMIM:614300, 2/2)
- PPP3CA (protein phosphatase 3 catalytic subunit alpha): developmental and epileptic encephalopathy 91 (OMIM:617711, 4/6)
- FGF12 (fibroblast growth factor 12): developmental and epileptic encephalopathy, 47 (OMIM:617166, 2/2)
- SPTBN1 (spectrin beta, non-erythrocytic 1): developmental delay, impaired speech, and behavioral abnormalities (OMIM:619475, 1/29)
- ATP1A3 (ATPase Na+/K+ transporting subunit alpha 3): developmental and epileptic encephalopathy 99 (OMIM:619606, 9/16)
- NPRL2 (NPR2 like, GATOR1 complex subunit): Familial focal epilepsy with variable foci (ORPHA:98820, occasional)
- PLCB1 (phospholipase C beta 1): Epilepsy of infancy with migrating focal seizures (ORPHA:293181, very frequent)
- STXBP1 (syntaxin binding protein 1): STXBP1-related developmental and epileptic encephalopathy (ORPHA:599373, occasional)
- ARFGEF1 (ARF guanine nucleotide exchange factor 1): developmental delay, impaired speech, and behavioral abnormalities, with or without seizures (OMIM:619964, 1/1)
- MECP2 (methyl-CpG binding protein 2): MECP2-related severe neonatal encephalopathy (ORPHA:209370, occasional)
- GNB1 (G protein subunit beta 1): Global developmental delay-neuro-ophthalmological abnormalities-seizures-intellectual disability syndrome (ORPHA:488613, frequent); intellectual developmental disorder, autosomal dominant 42 (OMIM:616973, 5/13)
- KCNT1 (potassium sodium-activated channel subfamily T member 1): Epilepsy of infancy with migrating focal seizures (ORPHA:293181, very frequent)
- TUBB2A (tubulin beta 2A class IIa): complex cortical dysplasia with other brain malformations 5 (OMIM:615763, 1/2)

Further genes annotated to more specific terms (14):
- ARX (aristaless related homeobox)
- CACNA1E (calcium voltage-gated channel subunit alpha1 E)
- CASK (calcium/calmodulin dependent serine protein kinase)
- DMXL2 (Dmx like 2)
- GRIN1 (glutamate ionotropic receptor NMDA type subunit 1)
- GRM7 (glutamate metabotropic receptor 7)
- KCNA1 (potassium voltage-gated channel subfamily A member 1)
- NEUROD2 (neuronal differentiation 2)
- PIGQ (phosphatidylinositol glycan anchor biosynthesis class Q)
- PNKP (polynucleotide kinase 3'-phosphatase)
- RHOBTB2 (Rho related BTB domain containing 2)
- SIK1 (salt inducible kinase 1)
- SLC32A1 (solute carrier family 32 member 1)
- TRIM8 (tripartite motif containing 8)

Phenotype: Multifocal epileptiform discharges
An abnormality in cerebral electrical activity recorded along the scalp by electroencephalography (EEG) and being identified at multiple locations (foci).
Identifier: HP:0010841
Synonyms: Multifocal EEG abnormality
Parent terms: is a EEG with focal epileptiform discharges
Child terms with annotated genes: Uni- and bilateral multifocal epileptiform discharges (21)
